Organism: Homo sapiens
Source: TFLink, small- and large-scale evidence (part 4 of 4)

Targets, continued:
ZNF225, CAST, ARHGEF17, LOC441493, LAMP2, ADAMTS6, MED4, NCS1, MYO1H, CHRM4, TMEM91, GALNT5, IL13RA1, RPS27A, CASP14, AAAS, HCST, CLCN2, CREBBP, SLC12A5, CRELD2, FOXRED2, VRTN, PPRC1, TMEM80,
MED11, RIPK3, L3MBTL2, F11R, RPL27A, ZNF138, STK10, FASTKD5, RASAL1, CDC37, TIMM29, RFX4, ARID4A, MAIP1, DCAF15, OTUD1, PIWIL4, NCF2, SNRNP25, C1orf50, MBD1, COG4, SLC38A9, KLHL36, GRTP1,
STK26, CA8, ARF1, C2CD2, PTGER1, DUS2, PCDH15, TTC19, DCAF16, ADRA2B, GARRE1, DRC11L, ATP13A2, C11orf91, TSPAN1, ZNF416, KCTD11, TIMP1, PRRT1, DBF4, KLHDC4, RASSF5, H1-3, DENND6B, COX5B,
SNX17, ATE1, DENND6A, C4A, SERGEF, PDIA6, SPRED1, STYX, WDPCP, SEMA4F, TPX2, PPP1R16B, MZT1, LMLN, ATIC, DYNC1I2, ZBTB32, COL23A1, CATSPER4, CFAP96, RARA, ZNF804B, L1CAM, ITGB1BP1, KRTAP2-3,
SC5D, HAVCR2, FUNDC2, HRK, AGBL2, LRRC28, RPL32, ABCG8, CCDC124, CRYBA2, NLRP7, GTF2F1, GRN, ZNF337, KCNAB3, ZNF684, INF2, CCNF, NDUFAF2, FAABTP, ASAP1, RMC1, SREK1IP1, ZNF485, AK1,
TF, PIP5KL1, TMEM120B, RFXANK, FBXL16, ZNF609, ETV1, GBP4, MOV10, AIMP2, GCNT1, CEP57, PLCD3, RPP21, SNX4, RBM42, DDX19A, NUP58, CD109, ZNF799, PPP1CA, ABR, RPS24, ZNRF2, TSNAX-DISC1,
SEMA4A, CTDSP1, TMEM186, CCDC110, LAP3, BMP6, COL15A1, POLR2H, LRGUK, SNX2, GNAS, WDR12, IL6R, ENTPD2, EPAS1, PLAC8, PPP1R3B, TRIM36, NR1D1, ACTR1A, RNPEPL1, CNKSR3, ACBD6, COX7A2, PLEKHH3,
ZFR, NAALADL1, P2RX4, HHATL, PIK3CD, MAP7D1, EML6, SH2D2A, UBE2D4, CCDC78, MCM2, MCF2L2, NELFB, CDC45, PRDM10, EXT2, CEBPD, TMT1A, SIAE, CPEB3, RCC1, TMEM39A, PHF10, RESP18, APOA2,
SNX18, RHOH, TMEM50A, CELF4, NDUFB2, B3GNT3, COLEC12, RBBP4, LNP1, EIF6, ZC3H12A, CSAD, IST1, PIH1D2, KCNK7, GNPDA1, ZNF234, DNAAF10, ANKMY2, ZNF526, ANP32A, SLC25A23, UBE2L3, ARL2BP, IL16,
THAP7, CYB561, TPT1, JSRP1, GLI4, ARL5B, TRAF6, TAFAZZIN, HSPE1-MOB4, UBA5, COCH, INTS2, BRF1, DHRS12, CEP43, ZNF114, MEAF6, NELFA, ZC3H6, PNPLA3, EPB41, PXMP2, NRN1, PIR, ANKMY1,
PDZK1IP1, NDUFB10, ZDHHC8, ANKRD37, EFNA1, TRDC, KLHL26, KDM3B, JMJD8, MIA2, RPS6KC1, LHX8, HAGHL, H2AC7, EXOSC4, MRPS5, RPS10, SNAPC4, APEX1, MAU2, ATAT1, TOR4A, LYRM1, PDLIM2, TTF2,
ZNF487, TMX2, AIRIM, CDA, ZNF169, PACSIN1, BABAM2, FXYD4, PRR29, KRT10-AS1, TEAD3, HEBP2, ITPKA, BYSL, PAF1, SNX27, FN1, SPTY2D1, ALG5, ZNF652, PAQR4, ARSI, TNFAIP3, DHCR7, CSGALNACT1,
SSC4D, SARNP, KCNMB4, CNPY1, PHF12, ZFP36L2, RAB40C, PARP3, MALT1, NT5DC3, DHDH, TEAD2, PLIN5, TSHB, PLA2G15, CRIP2, JADE1, PNPO, LRRC32, TRPC1, RNASET2, ZP3, PSMF1, B4GAT1, CD70,
KIRREL3, ELP5, FAM174C, DNAAF8, MS4A6A, GSTO2, ZNF286A, PRKAA1, QTRT1, CENPC, LYSMD2, CCDC66, ZNF607, RAB3D, C3AR1, RIC8A, PIAS1, RUVBL2, ECI2, ZNF443, NEDD8, GAS2, SFT2D2, ADAM9, KANSL1,
HFE, MARVELD3, IFT70B, PSMG2, PAXX, SURF4, ACLY, TPM1, MTX1, TRIM46, TSLIG3A, THRA, NUTM1, RAB8B, ATOSB, PHF6, RAC1, EPOP, SAP18, TCF15, THAP5, COA1, TLE1, RICTOR, NRBP1,
CTSB, DMC1, HSPA14, ALX4, IDNK, PFKL, STARD7, PHYHIP, HMGN1, CRYGN, DOCK10, MTDH, WNT9B, TASOR, ZNF366, CFAP418, MYCBP, DNAJC12, GCLM, AP1S3, MST1, TEAD1, MARCHF2, RAB11FIP1, TTC33,
MIPOL1, SCO1, CXorf65, ZNF430, MANBAL, PSMA7, POLR1B, CEP128, TMEM38B, SDCBP, CKAP2L, RIN1, KPNA1, MOGAT3, RRP8, BANK1, MEIS2, CD4, CEP170, MED20, USP40, SF3B2, OTUB1, GSTM2, SAG,
PROCR, FUS, LIPT2, ANKRD28, SEC14L2, MRPL34, TMEM168, ZNF83, PRDM15, CFLAR, SH3BGRL, GEN1, MAST4, GRSF1, PUSL1, USP8, FAM218A, TMEM53, PHF1, ADARB1, IGSF3, PJA1, FHIP1A, LRBA, FURIN,
LPXN, CASTOR3P, B9D1, PIK3R2, DCAF11, WDR20, ARSG, CNOT12, KATNAL2, PDCD7, CFAP263, NEMP1, PRCP, TIA1, SNRPC, CD3G, NLGN1, HLF, LCORL, SAXO2, GTPBP1, SNRPA, MRPL12, LETM1, OSBP,
AP2B1, LMO7, TSTD3P, RHOQ, PEAR1, KHDRBS1, ADIRF, TIMM10, KMT5A, ZNF510, TENT4B, GORASP1, SLC12A1, TAPT1, HS2ST1, FBH1, SLC38A10, SRGAP3, UBAP1L, TRAM2, NUMB, ANKRD40, MTHFD1L, THUMPD2, RARG,
TXNDC11, REEP4, TNS2, STX8, PGAP4, EMG1, LHX4, FGF11, ZNF10, MFSD1, CTSC, TCF3, ETFRF1, CKLF, EPB42, ZNF503, NIBAN2, MAPK15, TENM3, CCNE2, DDAH2, EIF2AK3, CDC16, TINF2, ARHGEF2,
SIPA1, OSGEPL1, UNC13A, GABPB2, OSR2, UBL4A, PLAGL2, KCTD14, CCDC169, AGBL3, HMGB1, SEC22B, PTGER3, SAPCD2, GMFG, ELL3, AOPEP, PDP1, GPRASP3, PIAS3, HDGF, RAB33B, GEMIN6, PSMD7, TPCN2,
NAA60, PLB1, RGS14, ILDR2, CRYBG3, SPG11, POLDIP2, CHAC2, EID1, ZFP36, RBMXL1, PPT2, ADAP1, SCAMP2, RERE, ST3GAL5, GSTA4, H6PD, SYNPO, PPP1R11, ACVR2B, TSKU, TSPAN10, MEF2B, TTC31,
ZFP64, FAM133B, SLCO4C1, PGGT1B, PSMD5, VPS4A, ZNF700, SLC35B2, MAPK6, C5AR2, BORCS8, SMIM15, LMTK2, DNAL1, ZNF518B, DVL2, DDX21, LSM2, C3orf70, DENND4C, RTEL1-TNFRSF6B, MSLNL, MTR, NIPSNAP3A, GNPTG,
P4HB, CAMSAP2, STK36, DNAJC21, CD52, PSMC3, BRD7, TMEM212, BEX4, TBC1D4, RASSF6, TMEM86A, DOK4, IFT52, DIRAS1, CBLL1, HECTD4, RBM12, STX12, SNRPE, DNAJA2, CCT6B, ABL1, DCUN1D2, TMEM183A,
CHST10, SLC46A3, UTP15, DCAF12, CFAP61, CFAP57, SAFB, ANKRD13C, ANKS1B, SPMIP8, GNA11, B3GAT3, GLIPR1L1, CTNS, ANKLE1, HMG20B, SERTAD2, ATP11C, NUMBL, RP9, RWDD1, TMEM230, DCUN1D4, TAF4, WDR47,
CHCHD7, DSC2, LRRC49, KCNAB2, NRBP2, MFSD6, ACY3, HOXB9, VAMP8, EPN1, RBMX, NAPSA, GABARAPL1, NDUFA8, MID1IP1, FAM162B, CBX5, RHOG, PAX9, BRAP, DYNC1LI2, SLC25A44, SWSAP1, ABCC1, LRRC61,
HMGCR, IWS1, FBF1, ZNF474, UBAP2L, SPAG6, DST, WDTC1, CAPNS1, PRKD1, TMEM150A, ANAPC2, CORO1A, OAZ3, AMBP, PAN3, RNLS, UBXN1, ARMC3, POLN, UBE2G1, MARK2, PLOD1, SPTLC2, PFKFB3,
STX1A, ZNF765, M6PR, MUC3A, AADACL4, FRAS1, H2AC18, SLIRP-OT1, MIXL1, DECR2, CLPTM1, PLLP, ASNSD1, OBSL1, PGAM1, TBC1D16, SDHB, UBAC2, DRAXIN, TXN, TIPE1, ZBTB21, AP2M1, KRTAP10-5, CYGB,
GP1BB, DERL2, AGRN, DVL3, PAIP2B, KLHL22, CHRNE, DENND2B, POC1B, NR2C2AP, CTDP1, SNX22, SMG5, P2RY2, BCL3, ATP6V1B2, RAVER2, TDRD5, GFER, EBPL, MLKL, RGS2, DPM1, FOLH1, SESN1,
NUDT6, SH3BGR, UQCRC1, COL8A2, EIF2B2, AIG1, DOCK2, KANSL3, UBE2Q2, SLC71A1, SEC24C, PSMA6, CCDC102B, PLAAT1, TBK1, TLCD4-RWDD3, F8, NDUFC1, PSCA, DFFB, C1orf198, HAUS7, MRPL30, CRY2, NSMAF,
CD1D, CFAP97, LCN12, PLEKHA8, PVR, LIN54, MBNL1, DIS3L2, TMT1B, MAPKAP1, ALDH1A2, POLE3, RAD21, PRPF18, EML3, PLCH1, TEX38, GYPC, CYP20A1, KDM5C, ZDHHC7, TIMELESS, NAA38, PJA2, ZNF283,
STRN3, LRRC39, CCRL2, TULP2, LSM7, BBIP1, SPPL2A, HYCC1, SAMSN1, CRACD, ASAP3, WDHD1, SLAMF9, H4C1, NOLC1, MBOAT1, INTS7, PER2, ACP1, RBM22, MMEL1, RAD51, MRS2, RASSF7, NF1,
RPUSD2, UNC50, AMDHD2, EPS15L1, RTL1, MCM9, GOT1, ZNFX1, SAMD13, STOML2, CDIP1, STARD10, DHPS, ANKRD13B, ACVR1C, UQCRQ, DUSP13B, SDHA, PLA2G12B, PABIR2, PDIA4, ULBP1, CLIC1, SLMAP, NXNL2,
MAGEF1, MRPL52, ITPKB, MTCL1, TMEM208, LRRFIP2, ENTPD4, DNASE1L1, PLEC, NEK5, WWOX, AP5S1, PSMC2, DNAI1, SPNS1, ZNF701, MTMR12, TTC6, GTF2E1, ATR, LHFPL2, PREX1, FAR1, HIGD2A, PRPF19,
CCDC138, EDEM2, ZNF570, SETBP1, ACTR5, MORN2, HARS1, LIPC, JKAMP, LOC645967, ZNF768, PDXK, SERINC1, SLC12A9, KMT2A, RFNG, FSTL4, TPK1, MON1A, AASDH, FBXW4, WDR90, MAEL, FIRRM, CHD1L,
GOLGA8A, NPTN, STK17A, ZDHHC1, SPECC1L, ELOVL3, HIVEP2, ZSCAN16, LBX2, TBX18, SRFBP1, ITPKC, SCARF2, VEGFB, XAF1, ZBTB7B, NKD1, RC3H2, NBPF3, ZNF524, USP3, CMC1, INO80D, TRAPPC8, RNASEH2B,
HRC, ABLIM2, CRACR2A, BBS4, ODAD1, ITGA2B, UBXN2B, SLC25A18, CDC42EP3, CAPZA2, SPMIP4, CCDC22, BDH1, DRGX, SEPTIN11, OR2V1, EMILIN1, KLF6, RABEPK, GLRX3, TRIM29, TOMM40, CENPK, TAS2R14, TTYH2,
DLEU1, BOD1, KLF11, POGK, COA7, CHD8, ZFTRAF1, C1orf105, TRAPPC12, TAF12, GEMIN5, PGBD4, ARL5C, TNNT1, RPS19BP1, PPM1E, KPNA5, ICA1, MTBP, KLF16, HRH3, MCM7, BICRA, GPX4, ARPC1B,
KRT3, METTL22, CIP2A, ZNF468, ACSL6, ODF4, FBXL15, FAM8A1, DBF4B, TIGD4, UGGT2, MAN2A1, NUDC, TMEM106A, IRF6, NAPRT, PPFIBP1, PLEKHN1, ATP5ME, LTA, CDK5RAP3, CNOT10, SLC35G1, LMNB2, IMP4,
FAM174A, AATF, UBE3B, GHRL, UBE2QL1, MAP1S, ZNF500, HNRNPUL2-BSCL2, PTGR1, PACS2, PDS5B, CCDC183, MRPS14, PSMD6, UBN2, H2AC20, LRRC71, APOBR, CCDC50, MKS1, GPR3, LRRC58, MINDY2, EXOC3, LETMD1,
USE1, METTL6, DGKZ, SIGLEC8, TSHZ1, SPC25, ANKLE2, SOX12, NAA11, EFCAB11, ELMOD2, NFATC4, DENR, FXYD5, NUBP1, PWWP3A, AAK1, MAP3K10, RNF113A, MARF1, STPG1, GOSR1, GCLC, ALS2CL, WDR24,
RPL39L, ZNF813, CCDC125, GARIN5A, MYOF, TNIP2, FLNB, BBC3, MEX3D, ZNF195, DUSP21, GSN, SPTAN1, COX5A, ZNF692, CYFIP1, MRPS6, DYNLT1, PHF8, STX4, ADAMTSL4, SMCO4, FOXD1, CLDN12, TSTD2,
SELENOM, DGAT1, NUDT5, ZC3HAV1, STOML1, LRIF1, ARPC2, TBC1D22A, PLA2G4F, FANCA, FKBP1B, CEP104, ANXA8L1, GABBR2, SLC25A48, HACE1, EPHA2, BTAF1, ENPP3, JAGN1, MGAT3, TMEM117, WSCD2, POFUT2, CCDC92,
CDPF1, TVP23C, ZNF326, ZSWIM6, OSBPL7, CHRD, SHCBP1, RAB10, TGFB1, INTS5, XRCC4, ALAD, SLC25A10, DDX27, CEACAM5, ANXA5, KCNC3, SLC9A2, APOC1, CDK5RAP1, ZMYM6, KBTBD4, STAM, B4GALT3, SLC26A2,
RUNDC3B, U2AF2, JDP2, TMEM187, HILPDA, FGD6, CAMK2D, UCK1, HASPIN, GLRA3, POLR2E, ASL, ERLEC1, NALF1, BEND6, LSM14A, NME4, MSANTD4, ARF5, ARL3, ZC3HC1, THOC3, PTHLH, ATP8B2, RANBP10,
EBF4, STAT6, CEP19, PML, BLTP3A, CFAP126, SGSM3, CYBRD1, CEMP1, PXMP4, ZNF420, CD164, DNMT3A, IFT22, CCDC116, PLSCR2, SWAP70, FEM1B, TBX10, PDE8A, C19orf25, ELP6, PTPN11, HEXB, TNPO3,
UBE2H, NPPC, COMTD1, VWA3B, KIN, MSH4, GATB, IRX5, USH1G, LRRC63, DLK2, TRAFD1, ANK2, SMIM19, GABARAP, RSPH4A, SNU13, MEIOSIN, FKBP10, TOM1L1, RWDD4, ATF7IP, HIF1AN, PTPN18, CDC42BPB,
GSTCD, TMEM45A, ZNF223, NPRL3, ZFYVE21, TRMU, NFKBIE, PAFAH2, ADCY7, DCTN4, ST7L, NPHP4, TBC1D30, GRIPAP1, SNRNP40, MRPL24, ZAR1L, KLHL27, UBQLN4, TMEM35B, BMF, SP100, NAA30, SMTN, TMEM242,
SNRPA1, WNT16, ITGAL, SSR2, NUDT18, NLRX1, CDK12, DPF3, HOXC6, ABCA3, KRTAP6-1, AP1B1, RRBP1, KAT14, RNH1, TRAPPC3L, MT-ND4, ASPHD2, TCEA2, C7, NCOA4, CA14, TRUB2, DOCK8, NAF1,
AKAP11, NAA80, CPEB2, LRRC34, GET4, MTFP1, PPP6R2, ABHD1, RNF5, TPST1, C1orf21, ZNF264, GTF2E2, OXSR1, VIPR1, NCAPG, KCNN3, PHKG1, RBM4B, SLC22A5, WDFY2, C17orf67, SRC, INTS1, SLC30A9,
ITSN1, SH3GL1, C8orf82, SAMD4B, BRSK1, COPZ1, NICOL1, RRN3, SLCO2B1, ECHDC3, ACSL3, FBXL9P, OR51B5, KIAA2013, FAM114A1, SLC8A2, BCL2L11, PLEKHF2, ARHGEF12, ZNF140, SBNO2, CHTF18, KLF13, TRDMT1, TCIRG1,
CBFA2T3, ZNF124, ATP6V1F, GPD1, CPNE2, ZKSCAN4, EIF3M, TNRC6C, COBL, RLF, SETD5, TSNARE1, MRPL36, FANCL, PBXIP1, HERC4, FOXJ1, MYL12B, NRROS, SDHD, CYSTM1, BLZF1, DOLPP1, AARS2, EPHB4,
H2BC15, ID3, KCTD10, ARMH2, STARD9, DHRS9, OPA1, HNRNPH2, SCAMP5, TAF1B, IMPA1, ZMAT3, CDC42BPA, IGSF8, CBFB, TEFM, AIFM2, COLQ, CD81, PHLDB3, DPP3, STIL, POGLUT3, SRPK1, ANP32E,
PFN4, EIF3I, NSUN5, YY1, AARSD1, HNMT, DNAH8, NLRP11, KIF5B, FBN3, KAT2A, CDKL1, PIGV, APPL1, BIVM-ERCC5, CPSF3, IFT20, SMC1B, CFAP20, CCDC175, RIF1, ACO2, FUCA1, LIAS, TNFRSF17,
TGFBR2, CLPTM1L, GBA2, KASH5, LMTK3, PRELID1, LRRC25, TMPRSS11F, FNBP4, ZNF205, NEK8, ATG12, WASF1, LRRD1, TRMT1L, XRCC1, INPP1, ARHGAP45, IQGAP1, FGFR2, TRIM25, HLTF, TMEM179B, ZDHHC5, SPHK1,
GNL3L, SEC62, APLP2, PPP4R3B, CRADD, GIPR, VPS29, DENND2C, TBKBP1, TRAPPC13, FRYL, C2, MTOR, CENPE, PROKR1, SART3, TMEM184B, CETN3, WASHC5, MX1, ZNF26, ACVR1B, ALG12, TGIF2-RAB5IF, SNX16,
MRPS12, UBL5, KDM4B, PCDHGA7, CLIP2, RNF122, HID1, HMGN4, PER1, BRWD3, RELL2, ENC1, CHST14, IFT88, VPS72, ITM2A, AKT1, RSF1, ADAR, SNED1, RPL36AL, KCND1, PTP4A2, EFCAB14, PDCD2L,
TBC1D20, PRRG1, NDUFC2, TRIM47, AP3B2, PLCXD1, RPN2, ZNF540, ARPC4, TMBIM6, OSTM1, CAMKMT, TMEM62, CCS, ADCK5, ARID3A, MRPL9, CIT, GINS3, TEX101, NUP107, LCN2, RALY, MYEOV, PACRGL,
PALM3, VWA7, TP73, ZNF19, SS18, CPAMD8, KHDC1, DNAJC11, SP2, ZNF783, SLC9A1, SLCO3A1, ZNF616, EEF1A1, ZC3H18, NR2C2, CRIPAK, RPL26, ELN, GCDH, PRTFDC1, ASPSCR1, OGFR, SLC27A4, SEC11A,
FAM222A, SLC30A3, TAOK1, ZFAND5, DCLRE1C, DUSP14, ELP4, RPS6KA1, TRIM69, FHDC1, NTHL1, CXCR2, MORN1, KLK13, SAMTOR, SH2D5, PLEKHG6, GTF2H3, PTCD2, MPLKIP, CSTF2T, DNAJB2, MTSS1, JUND, THOC1,
FBXL17, VCL, MAP1A, CLCNKA, ZBTB20, MAP9, PTGDR2, POU5F1, RASSF2, SYPL1, SRSF4, SEC31A, TMEM8B, GCHFR, GLYCTK, TTC7A, POLQ, VPS11, TACR2, CASP7, WASF2, TRGV5, RANGRF, METTL25B, PPP1R12A,
PRKCA, ADA, C11orf16, DICER1, RECQL5, USP9X, RSL1D1, EPPK1, SLC16A13, DNAJB13, ETFBKMT, AKNAD1, EHF, FAM156A, CFAP97D1, HK3, GDI1, POLR2J3, RNASEK, NR1H3, HNRNPA3, TBC1D13, SOBP, MT-ND3, RUMY2,
ATP6V1G1, THRB, SLC33A2, SLC25A45, RAD50, EIF4G3, LOC730098, RNF224, RAB3C, PRMT5, DTX4, C20orf96, NCOR1, MYO1B, CDC42SE1, VPS13B, RAB6A, SOWAHB, RNF223, PCSK9, RBM18, RELL1, UGGT1, PFN2, PHF19,
FCRLA, SYAP1, GCSH, RAB7A, ECT2, POLR2D, MYORG, ZNF491, RPS5, CMSS1, LINS1, ZNF567, TTF1, PTTG1IP, KHDC4, SLC10A3, MBLAC2, TBC1D2B, ZNF354A, EFHC2, IL12A, CLCN5, TERF2IP, CLTA, ANAPC15,
POLR1E, ZNF211, CNPY4, ARFGEF2, TXNDC2, TONSL, FBXO7, TSPAN32, GOLGB1, FARSB, EED, CRCP, WDR17, FIGNL1, MED31, NELL2, KREMEN1, CLCN7, ADAMTS4, ZNF544, SH2D4B, ACTR6, RPL21, IDH2, SNX15,
RBM14, TCFL5, ARF4, MAPKBP1, CTDNEP1, CARHSP1, NCAPD3, GPR162, ZNF571, DGCR6L, YLPM1, SELENOK, RHPN1, MRPL49, DRC7, DNAI7, SF3B5, KIF23, MRPL10, MIR1915HG, CMTM3, RBM8A, TLR6, FYRD1, BTK,
C6orf62, ATP6AP1L, PDLIM1, TPI1, CPNE7, SLX4, TOMM7, IRF2BP1, DHX35, SMURF1, KLHL24, U2AF1L4, CYCS, NDUFV1, STRAP, SMARCAL1, NMNAT3, HUS1, NDUFAF5, SNTG1, FRAT1, ARL15, ANXA9, REG4, COX7C,
CLDND1, KIF15, ZNF497, KRT10, MATCAP1, USP48, TMEM38A, TP53TG5, RRM2, ZNF830, KIF2C, DRG1, PRSS3, SLC39A10, BSND, VKORC1L1, NXF1, TSC22D4, PKMYT1, PEX6, LIMK1, PNPLA2, ZNF304, ALG1L1P, CALN1,
RCC2, MAGEH1, C12orf57, ELF2, MAPK8IP2, C19orf44, VEPH1, DUSP9, CENPM, TACC1, N4BP2, CD151, ABCB8, PRR15, TRIM11, ARHGAP21, FABP3, ERP29, TLNRD1, RPL36, TMEM160, CNBD2, SLAMF7, TET2, KRABD2,
RPP38, NAGLU, CELF1, SRF, LHPP, ARMC1, PYGL, CDC20B, VASP, PPP1R1C, ZNF232, MRPS17, OR2AG2, WHAMM, MRPL53, STIMATE, CUTC, RBPJ, TCF25, GDF6, TINAGL1, ZNF257, G3BP1, RASA3, EMB,
NECAP1, RPL13, C1orf56, SLC45A4, FRG1, BCLAF1, SPHK2, SCYL3, FBXO41, PMEPA1, KCNC4, PEX1, EPRS1, KANK2, AGPAT5, METTL21A, WDR25, ELL2, STKLD1, ILK, NPAS1, CEP152, MAP4, ZDHHC9, UBR5,
GRM1, MRPS9, CORO7, RBM28, CTC1, GPN3, GLE1, EXOC8, ST6GALNAC2, SNX5, ANKRD42, RPS7, KHDRBS3, ARHGAP9, TMEM253, IL6, FGD1, FAM216A, MROH6, ZNF322, TMEM37, ROPN1L, YARS1, PES1, SF1,
SLC2A3, ZNF717, NDUFA6, RGS3, SSC5D, HRH2, EFCAB12, TMEM177, CHMP5, SEMA3G, TAOK3, MARS1, PEX39, NKRF, CENPBD1P, TJP2, KCTD15, ARSL, PPM1L, TNFRSF10A, CDC42BPG, GID4, GBGT1, RAB4A, MEIS1,
EHD4, AMZ2, ENO1, ZNF699, TAF1, H2BC21, CDK10, SYNCRIP, RHOBTB2, TGOLN2, RNF115, PHC1, RGL1, HS3ST3A1, CDC25C, BLVRB, DDX59, RBBP9, MED15, HSPA5, PKIG, NDUFAF6, EMC10, SLC9A6, COPS8,
NUP62, CMC2, HBP1, HSH2D, RANBP2, EVC, PPP2R3A, CACNB3, MPI, ZNF85, PGP, POLR2I, TK2, BCL2, MRPS33, SLC60A2, RNF126, CTPS2, MMP15, H2BC13, SNRPD2, FAM86C1P, GPRIN1, LMBR1, TRABD,
ZFAT, PURG, PRKD3, SLC35B1, RBMS1, GABARAPL2, THUMPD1, NANS, NR3C2, CCT3, HTATIP2, SELENOO, SEC16A, CRISPLD2, MRAP2, WDR38, MYH11, ODAD3, WFDC3, DOP1A, MAL2, KBTBD3, RLIM, SDHAF2, ACP6,
MTFR1L, SELENOS, PITX1, FARP2, ENDOG, PLPP4, IGLV1-40, ARIH1, CARD14, PRICKLE4, FBXW9, ANKRD31, VPS41, CHPF2, IPMK, SENP1, ADAM11, PAX8, PIEZO1, BCAS4, GPC6, ZFP69, FBL, ZNF350, PALS1,
TBC1D12, TM6SF1, AP1S2, TMEM102, DKKL1, ALOX15, THSD8, GPR160, ISOC2, NAA50, IL10RA, GAK, SMCO1, NET1, GTPBP4, MED13, RBM17, SCRT2, IRAK1BP1, TICAM2, MAST3, RYR1, RAB18, TATDN3, DDX24,
GPATCH8, PSKH1, TLR5, SDC1, SPACA6, ZBTB48, CORO2B, LHX2, UQCRFS1, STMP1, RNF216, PSMA4, ZNF219, DNAJC7, FBN1, DNAJC27, IL34, RFC3, PCOLCE, MRTFA, ACTL8, PACSIN3, SFTPC, PNMA8A, POM121,
BIN2, NUP42, ADAMTS3, ATP5PF, METTL16, FLII, EMC1, NASP, RSL24D1, ACYP2, CPLX2, ACAD9, POMT2, NF2, ST13, TMEM43, SCRN2, NEK1, SEPTIN8, TBL3, HDAC8, PMVK, USP25, CBLN3, MISO1,
FGFBP3, NLRC5, SMARCAD1, XBP1, ATP5MK, PBLD, TMEM178B, ELAVL3, CS, FSD1L, ERVK3-1, EPOR, MIDN, RNF139, PFDN1, ANKZF1, VPS33A, TMEM256-PLSCR3, SPON2, PRSS22, BRMS1L, ERCC1, DNAJB14, MSMP, HLA-DRA,
CFAP77, SEZ6, PTPRU, TMEM200B, XRCC3, RHCG, STX17, NBPF19, ZNG1E, TUT4, EFEMP2, CRACR2B, POLRMT, ARRDC2, TBX6, LRP2BP, TOP2B, NUCB1, BLCAP, DNAJC14, C1QTNF7, ACD, APOBEC3D, LIME1, TOMM6,
NAGA, RPSA, MRPL4, MTREX, DLG1, COQ8A, AGT, RRAGB, PCDHGA10, PRKX, TSPAN9, DKK1, METTL5, IGF2BP3, ZNF175, MARCKS, IQCK, FAM91A1, PJVK, HSPA8, ADO, MACF1, TCEANC2, XTBD1, PGAP3,
METTL17, RIC8B, SHARPIN, BDNF, TSPAN16, B3GNT5, TRIM4, ZNF514, ZNF480, GALNT10, CYTH3, PDZD7, ZNF511, NCBP2L, PGRMC2, KATNAL1, PIKFYVE, AUP1, MAP3K6, POLR2K, INSRR, TBC1D25, SPOPL, ERN1, IER3,
PCLAF, MICB, ENO3, SLC34A1, PRPF40A, NUP35, SIK2, AMOTL1, TNS1, PLEKHG5, RGS10, NRXN2, TNFRSF12A, WT1, CPNE8, CRABP2, ZNF276, UTP11, RAD51D, MBD2, FSTL1, MAK16, STAU1, NFIB, SS18L2,
SERPINB9, TNNC2, SEPTIN6, SPRYD3, KIAA1191, TMEM164, PROP1, PYGO1, CEP95, ADK, SLC30A7, RIBC2, SH3YL1, CTXN2, SLC25A33, COPA, NDUFS5, PRAM1, TRAPPC5, ZBTB39, RNF214, ZNF644, TTC1, NOSIP, MROH7,
TAF4B, ZNF780A, ZNF227, CCT8, FMN2, ABHD15, SNAPC1, SPAG5, MME, TLE5, GP6, CPT1C, CDK8, PDGFA, S100A11, SEC23B, SPEF2, ZZZ3, SIL1, ALG1, PLK2, FRMD8, ZNF695, DEF6, XYLT2,
ZNF726, ACE2, ARPP19, AP2A2, PLCG2, PROCA1, LSG1, JOSD2, BCL6, ACVR2A, CYREN, RXRA, GPR63, HES6, G3BP2, DEFB123, PRPS1, TMEM25, DAB1, ST6GALNAC1, GPR183, PCBD2, DEFB1, CHCHD5, DMXL2,
CCDC3, ZNF133, STX5, MIER2, SLC1A5, ZNF579, STK40, CACYBP, C11orf98, NUDT22, GPSM2, YRDC, BTN2A2, ADGRG7, KLHL18, FZD5, PLEKHA3, TLL2, SLC25A32, SND1, NADK2, TRIM3, C16orf46, STK25, TBC1D32,
PINLYP, PER3, C1orf35, C14orf93, CDC42SE2, APBA2, FBXO27, VANGL2, CYP3A4, SELENBP1, TNFRSF10C, PCBP1, EME2, RAB42, DYDC2, SAR1B, WBP4, BSG, TM7SF3, SIAH1, GHDC, PKD1L2, TRIM59, ANO7, BATF3,
HSF4, DDX54, NDUFAF3, DYNC2I2, ZNF367, ARHGEF3, DAND5, ISG15, STK3, PET100, SECISBP2, IARS2, CCSER1, RIOX1, STEAP3, MMRN2, GUF1, ARFIP1, RPLP2, HYPK, SHTN1, TMEM170A, PAM16, HEXA, TMEM141,
C18orf21, HIBADH, SCML1, JUNB, ASMTL, CDKAL1, KRTCAP2, FLOT1, APOOL, KIDINS220, FBLIM1, EVI2A, ARMCX3, EZR, DCAF6, STMN3, TOX4, TMCC1, CATSPERH, MTSS2, CRYZ, DHX15, ZBED5, RELN, CSTF3,
TCOF1, UNC93B1, MRM3, AGAP6, EDF1, KCNB1, ITGB2, PGLS, TMEM232, ZNF442, NUDT4, ZNF180, CNBP, TIPRL, CCNT1, KIAA0825, UBTD2, KCNIP2, GPR85, NIN, APBB1, KLHL3, HPN, CRELD1, SPRYD7,
IFITM1, SCYL2, ITGB5, ZNF543, AGPS, FKBP3, AKTIP, SSR1, TMBIM4, ATF7-NPFF, ASS1, CUEDC1, CREB3L2, GBF1, COASY, SF3B4, SDHAF1, SLC48A1, H3C15, PPP1R16A, GCKR, RCBTB1, BMP8B, PDCD4, TAL1,
OTULIN, HERPUD1, DGCR8, IL18BP, CDC50A, PDZD9, IGBP1, ATP5F1E, MAT2B, TCN2, OR7G1, RAET1E, CACNB1, HADH, VSTM2L, C1GALT1C1L, IFT172, ANO8, SIX4, RFWD3, NHSL3, GCK, CCDC88B, VAMP1, STX16-NPEPL1,
PRP4K, NHP2, DSE, LRCH1, MBTD1, STARD4, MRPL40, ADAMTS17, DBP, ABCG1, B4GALT2, PARP9, NUP133, CBX4, MNMIP1, RHBG, TFPT, KIAA1671, PITPNA, CISD3, SDE2, KMT2C, QTRT2, FBXO25, FAHD2A,
QPCT, FUT2, IGLV4-69, AZIN2, ATP6V0C, FCHSD1, AP1S1, CARS1, SLC43A3, GPR21, HNRNPUL1, CCNG2, SPCS1, APBB2, NDUFS1, MOB1B, BLOC1S4, RFX7, RAET1G, WDR87, GPR155, MATK, HNRNPR, NRIP2, FAM185A,
IL15RA, TNRC6A, ZNF8, SHLD1, AJM1, EMC7, TAB2, MSH3, ANXA1, ZC3H10, CD207, FMO4, USP18, ENDOD1, SREBF2, PPIA, PPP1R14D, GMPR2, EIF4A3, LBH, NKTR, TPBG, PTK2, GMEB2, TEX19,
C1QTNF2, TIAL1, NNT, CAMSAP1, TMEM201, CAMK2G, SCAMP1, SMAP2, FPGT, LINC02693, PGGHG, RPS10-NUDT3, ZBED8L, ST8SIA1, PCCB, KCNS2, TMEM170B, GON7, KLHL4, TBC1D5, MAGEA12, TUT7, CD247, PXT1, MARVELD1,
MAGEA8, AXDND1, POLR1A, ZNF594, KAZALD1, ADGRB2, CAMKK1, NSMCE3, C2orf81, BTF3L4, TMUB2, XRRA1, SLC31A2, ZNF678, FHL2, TUBGCP6, VWDE, POLR3D, C8orf88, EIF2S3, ZNF677, ADTRP, TPR, NIPSNAP3B, COX20,
C11orf21, SGTA, AHCY, RPL4, CCDC47, ATP23, MRPL51, POLR3GL, EMILIN2, UBL7, RNPEP, TBC1D23, R3HCC1L, LRRC8C, EEA1, CIMAP3, PECAM1, KREMEN2, APC2, ARL1, CWC27, PPP3CB, CENPQ, TMEM151A, CYP3A5,
TBCEL, ATRAID, SLC26A11, SV2C, EXOSC5, CUL5, PI4K2B, FSD2, DOK1, MRPS23, HERPUD2, TM2D3, FERRY3, DMTF1, CCN2, ANKRD63, ARHGAP30, REDIC1, ZCCHC24, PTPN7, ZFPL1, ZBTB47, CLBA1, EGLN3, PCTP,
TRIM16, NR1H2, ICAM2, ALKBH6, CORO1B, ATP5MF, CENPO, ITPRIPL2, SAMD15, CHMP6, UVSSA, AREL1, STYXL1, KIAA0930, ARL2-SNX15, MRPL21, UQCR11, LYRM2, RABL3, ABRACL, HELQ, KYAT3, RETSAT, REXO4, ADGRF4,
PCSK6, SLC2A2, ZFAND6, HOPX, FOSL1, CEBPZ, ZNF324, MZT2A, MYBL2, RAP2B, NIFK, UNC119, MYL4, NR2F2, SLC25A20, CCDC28B, RPUSD1, GAPVD1, LILRA2, AKAP1, MELTF, SEC13, KLHL32, DDHD2, TERF2,
PTEN, RHOD, TNIK, VPS36, MROH8, SPPL3, GNLY, SSPOP, PCYT2, POLA2, TNIP1, C3orf80, PTPN12, ATP8B3, MTPN, ATM, THOC5, POLR2M, MAP1B, TAS1R3, CRK, GANC, ESCO1, ATXN2, ATP4A,
INTS8, EEF1AKMT3, BCAT1, TMEM45B, ATP6AP1, IFT43, AK6, CDC14A, MIF, SPEN, CDK17, RNF133, NIPSNAP2, CFP, ZNF787, ATP2B4, CALCRL, SPTBN1, MED24, ARL8A, SPACA5, CNNM1, GCSAML, LYPLAL1, PHF21A,
INSIG1, PXN, VMA12, ATXN2L, ARFGEF1, ADCY3, DENND5B, SEC61A2, TFAM, SQLE, PARD6B, SOWAHD, POLL, FERMT1, OCEL1, CCM2, SLC35A2, WASHC2A, ANKRD36, TUBGCP5, WDR45, KDM4A, C8G, ERGIC3, CENPV,
RLIG1, GDPD4, NUP153, PABPC1, NPR1, CCDC30, TTLL5, AFG2A, PRC1, CAVIN1, DENND11, ANKRD12, FAM229B, KCNIP3, BZW2, PDF, TOR1AIP1, DERL1, STMN4, ACER2, SIRT5, WNT10B, EIF4A1, ZNF654, TCTN3,
ZNF75A, IFI30, B4GALT1, EXOC4, NRCAM, ANXA7, TOMM70, CCDC34, CARD6, HTR3A, YOD1, CYP17A1, LNPEP, SPINDOC, KNL1, NCLN, CT45A10, BCL2A1, GMIP, TRAK2, RAB15, PYCR3, CLDND2, NAPA, CFAP47,
HIVEP1, HK2, TIMCC, CSRNP1, ST6GAL1, MOCS1, SAC3D1, SRSF8, TMEM17, DEXI, HMGN3, SNRNP27, LAMTOR2, SAP30BP, ZNF595, LSP1, LRRC59, C12orf60, KAZN, CENPF, JADE3, BRAF, H3-3A, NSRP1, TFDP1,
BSX, CLASP1, RBBP8, SF3B1, CHFR, GDPD1, KIAA0513, SPEF1, CADPS2, EXOC3L4, ATP5F1D, IGLV3-27, PROSER2, PLA2G4B, DNAJC10, COL17A1, MAP4K1, LGALS12, RPAP3, EIF3D, DTNA, ERICH6, EIF3B, ACSS2, DDX51,
TUBA4B, CHD4, SHB, NDUFS6, DEPDC7, ZNF404, ASB4, FTH1, JOSD1, NDFIP1, DNAAF4, FBXO44, GGT7, FADS1, SUN2, UBR1, MIER1, MTHFD1, NXPH4, SOX7, IGFL4, MOAP1, HSP90AA1, PTPRJ, SRP19,
GBE1, ACKR3, SLC23A1, TFB2M, DOCK7, C9, RPL41, MTMR3, PRPF6, TNNI3, KIF1C, CCDC32, WRAP73, MED25, SAMM50, MRFAP1, ENOX2, RRP9, SHPK, SPIRE2, CXorf58, PKM, FKBP8, CCDC83, MRPL50,
RNF8, TMEM98, ZDHHC3, TP53RK, DNAH7, PMS2, MYO15B, RIMOC1, SDCCAG8, WASHC4, IFRD1, WARS2, NPC2, HNRNPK, ART4, TIPARP, KBTBD8, TMEM126A, AP3M1, DMAP1, RPAP2, CLEC16A, TRPV3, IKZF2, TMEM9B,
CDC34, RAB31, KIAA0319, ARIH2OS, TMOD2, MAML1, ARSK, GRPEL2, LRR1, CAMK2N1, DENND3, IGLV10-54, GTF2F2, ESD, DAPK3, NME3, MNT, PUM1, PLK1, PBX2, ACAP3, COQ10B, ELF3, KCNJ4, KRI1,
NUMA1, BANP, CELSR3, CRYL1, SLC25A12, BOLA1, FGF13, SZRD1, SCAMP4, TNFSF12, VPS37D, OSGEP, REXO1, EID2B, LDLRAD1, UTP23, GPS1, IL1A, SAYSD1, CAND1, TMEM67, GADD45G, AQP10, KLHL11, DBN1,
AK2, ZNF429, LYPLA2, CCDC184, SNURF, TCF7, TUBE1, NATD1, SMIM24, A1BG, EFHD1, OAZ2, RPS6KB1, KLHDC1, SMIM26, CCNT2, PRAME, SLC22A4, ENTPD6, PTPN1, ZGRF1, FBXO6, PRPF3, TUBA1B, BID,
UBXN6, LRRC8B, MPHOSPH9, H2AC12, CREB3L1, SPRTN, VTI1A, RNF20, ZNF771, CD83, SETD9, KIRREL2, SSBP4, SLC39A7, PDSS2, SCUBE1, POLR3H, OTOP2, CTSL, TRA2B, HIVEP3, POPDC2, IL40, RNASE11, SLC29A3,
WDR83, PRUNE1, C10orf55, CYB5R1, PIGA, DEK, CCDC160, DCUN1D5, NSD2, FAM89B, UPF3B, PSMD3, AKR1B15, SYT11, IFIT3, ARHGAP4, MLLT6, PABPC4, ORMDL1, LGALSL, SLC25A35, UXT, PMAIP1, RIPOR1, SCLY,
ERLIN1, IL10RB, GRAMD1A, ANP32B, MRPL37, DYNLL2, PANX1, C5orf67, PPP2CB, GLIPR1, CLNS1A, TIGD6, ZNF184, TESK2, NR4A2, SH3GL3, EBNA1BP2, ZMYND8, DCTN3, VPS37A, SLC13A3, MAFB, CHCHD3, TRAF4, VANGL1,
AP3S2, ANKRD1, P3H4, MLANA, MAST1, IFFO1, PLA2G4C, H2AC6, DPH3, CD69, TBC1D7, NUFIP2, MIB2, GULP1, GNPTAB, PRICKLE1, MRPS16, UBAP2, B4GALNT1, UTP6, BTBD7, NUDT16L1, MACROD1, ELMO1, RBM26,
MEMO1, SFXN5, HMGB3, PFKM, SINHCAF, ALOX12, POLR2C, ZNF555, PHLDB1, SNX12, MOGAT2, TSC1, SNX19, UBR3, GABRE, CYLD, BORCS5, SCN4B, CLUL1, MROH1, PCGF2, CLSTN1, ITFG1, ZNF546, SLC35D4,
PI4K2A, RIOX2, SGK1, KCNJ2, HEATR5A, CNIH2, LRP2, AKNA, TMEM214, PPCS, MRRF, SIGIRR, TTC14, GNG8, SYK, DCAKD, ARPC4-TTLL3, SHOC1, RXFP3, ITGAX, SORT1, STAM2, BAZ1A, MYO5B, ABCD1,
SYN3, GSKIP, RBM15, MTMR9, DLEC1, CASTOR2, NUP93, COG2, MTA2, ADAM17, LGR4, LRRC3C, CECR2, PBX1, ANPEP, IDH1, RBM6, ABCF2, MYLIP, TAMALIN, PMM1, CIAO3, CCDC163, MAPK11, QARS1,
SHROOM3, MANEAL, ANKRD45, SCML4, CDKN1B, CCL2, DDR1, METTL2A, ZNF341, SPMIP3, TMEM229B, CPEB4, RAD51C, VAMP3

Transcription factor: HDAC1 (histone deacetylase 1)
